Organism: Homo sapiens
Source: Harmonizome dataset TISSUES Text-mining Tissue Protein Expression Evidence Scores
Set type: tissue
Association: protein-tissue associations from automated text-mining of biomedical literature
Measurement: association by text-mining

Genes (1620):
ICAM1, VEGFA, ATR, NOS3, VCAM1, SELE, VWF, CDH5, FGF2, KDR, TNF, FLT1, EDN1, AKT1, HBA1, HBA2, KNG1, THBD, F8, FN1, OLR1, CLDN5, F3, IL1B, CCL2,
SERPINE1, ANGPT1, PLAT, PLG, OCLN, CAV1, SELP, CD34, CXCL8, ANGPT2, CASP3, HIF1A, ALB, FGF1, ESAM, SOD2, MMP2, TJP1, TGFB1, SCARB1, IL1A, MMP9, DECR1, SCARB2, IL6,
CD36, VEGFC, THBS1, RAC1, RAC3, COL18A1, PTGS2, PLAU, PDGFB, ACE, TIE1, SRC, PGF, HMOX1, FLT4, JUN, CAT, ADM, TFPI, CADM1, CD44, ITGA4, MBTPS1, F2R, EDNRA,
ANXA5, PROX1, NPPC, SEBOX, NOX4, INS, TIMP1, ENG, MMP1, TIMP2, PROCR, SELL, CCN2, MAPK3, TLR4, ANG, PPARG, NPR1, BMPR2, LYVE1, GUCY2C, NRP1, SERPINC1, NFKBIA, VEGFB,
CXCL12, STAT3, HGF, ADAMTS13, NOS2, EDN3, ITGAM, EFNB2, ITGAL, IGF1, PLA2G1B, PXN, KLF2, CXCL10, MCAM, FGFR1, TP53, EPHA2, TNFRSF1A, PTGIR, EGR1, ST8SIA2, CSF2, APOE, MTOR,
BAX, ETS1, CD4, PDPN, CYP2J2, GJA4, ITGB4, IGFBP7, EFNA1, CRP, GJA1, GLB1, NPPA, PF4, ESM1, STX2, ECE1, LIPG, JAK2, SIRT1, PIGF, LPA, CCN1, MPO, ACVRL1,
CX3CL1, ICAM2, CASP8, MAPK14, MET, PPARA, MEOX2, GCH1, CXCR2, CDC42, DNAH8, PTGS1, PTPN11, SLC2A1, STAT1, ESR1, ANXA2, DNTT, ATP5PF, CD40LG, CALM1, EDN2, CNMD, TRPC4, TRPC1,
P2RY2, HPSE, TYMP, CALM2, CALM3, VCL, CD40, CCL5, HSP90AA1, AOC3, LDLR, PDGFA, CYBA, HBEGF, MMP14, GPX1, PCNA, CASP9, TRPV4, DLL4, APOA1, S1PR1, HSPD1, PDGFC, AGER,
TXN, EGFL7, MSN, LPL, CD68, TAC1, THBS2, CXCL1, EDNRB, MAPK8, PROM1, ABCA1, PTGIS, EGFR, PSMC6, ROBO4, PTPN12, PARP1, UTS2, ITGAV, MAEA, NFE2L2, IL32, RAC2, GJA5,
PTPRD, GLA, TAP1, FGL2, CXCR3, BEND3, MYLK, NOTCH1, PCLAF, CDH13, CD55, HMGCR, FASLG, TERT, BIRC5, ITGB1BP1, GPR4, CCND1, ITGB2, SDC2, EPHB4, EIF2AK3, F2, EPAS1, DNM2,
ALPL, TNFRSF1B, SMPD1, HRG, GPX5, FOXO1, GPX4, CXCR1, GDF2, EPOR, MMP3, ALPG, C5AR1, ALPP, CD58, APLNR, TRPC3, CALCRL, CAV2, NT5E, GATA2, STX1A, ITGB3, AGTR1, TLR2,
HLA-B, IL4, SPHK1, PF4V1, PTGES, GAPDH, MAP2K1, LOX, ASS1, ELANE, LGALS7, PCDH8, CYP2C8, SMAD2, ID1, HEY1, ANGPTL4, AQP1, HMGB1, CXCL5, SPP1, AHR, CLDN7, MADCAM1, FOS,
S100A10, F7, ABCB1, TIMP3, TSPO, MYD88, F2RL2, NOTCH4, BCL2L1, CYBB, JAM3, TGFB2, CD46, PPIG, NOSTRIN, MAPK11, CDKN1A, CDH1, NRP2, CXCL9, ADCY2, IFNA1, GFAP, CCL3, DDAH1,
ROBO1, ZNF580, RAPGEF3, HEY2, CXCL16, CLDN1, BEND5, HSPA4, INSR, CSN3, CREB1, CCN5, CCR5, VEGFD, CNGA2, RPS6KB1, COXFA4L3, IGF1R, CHST1, AMOTL1, RAMP2, CCL13, VASH1, ACTB, ABCG1,
MIF, BMP2, IGHV3-11, RNASEH2A, ESR2, CTNND1, TF, AKR1B1, ZHX2, AKAP12, RELA, ITGA2, BIRC2, RETN, CXCL11, ALCAM, PRDX5, NES, HSP90B1, CALR, NGF, MME, THY1, DUOX2, IFNG,
FTL, DUOX1, LEP, EDA, MMP7, F2RL1, NOX1, ADM2, FTH1, CYP2C9, BCL2, VASP, ACTG1, NTN1, PROC, TGFBR1, NUS1, PLXDC1, XDH, TVP23B, CAST, MAP2K3, JAG1, PROS1, KITLG,
ALOX5, ITGA9, PTPN3, CARD17P, CCR3, FYN, ARHGAP35, RAPGEF1, SP1, CDK4, EPHX2, SPARC, CD300LG, CX3CR1, AZU1, SPHK2, PTEN, CCR2, FKBPL, FES, ILK, TSR2, ADAM15, NOS1, UNC5B,
MYLK3, JAK1, RDH11, TAT, S100A9, HMBOX1, PTK2B, GPR79P, CD59, NAMPT, MNX1, SERPINA12, PLEC, ITGB8, CIITA, EFNB1, HRAS, ROCK2, CALCA, PLA2G6, STAT6, F10, NFKBIB, IGFBP3, IRF1,
TJP2, ATF3, PRKCH, TFPI2, CXCL6, TNFSF4, ATP5MF, BMP4, FGFR2, PTX3, TGFBR2, TBXA2R, PLA2G4A, NR3C2, ABCG2, NR3C1, SOCS1, PTPA, PRDX6, CRK, LGALS3, HRH1, EPO, SDC1, ERN1,
CHST2, CTTN, ITGA5, ECE2, TNFRSF11B, TMED4, MDK, TEAD4, SLC29A2, TLR3, CCN6, CHRNA4, PTAFR, IL17RC, ADA, B3GALT4, PDE5A, CD47, CUL5, CCR10, NTPCR, CDK2, RASGRP2, FZD4, TAL1,
HMOX2, ZMYND8, COL8A2, CDH2, IL33, S1PR2, ASL, KRIT1, DPP4, IL2, STAB1, SERPINF2, KAT5, CEP70, DAB2IP, MMP13, C1QBP, MARCKS, ADAMTS1, DNM1, JAM2, SDC4, COX5A, TXNRD3, TNFSF10,
TXNRD1, CPB2, ARNT, BDNF, OSM, NOSIP, SOD3, STK11, REN, PTHLH, GSTA4, REL, CYYR1, ATP5MG, PTPRJ, COL8A1, CXCR4, ATF2, PDGFRB, MMP12, GHRL, CACNA1G, KRT83, AAMP, NTN4,
RASIP1, RARRES2, RECK, RFC2, RAMP3, BDKRB2, AMOT, HLA-C, PRTN3, IDO1, METAP2, MAPK7, S100A13, CD9, HHIPL2, TRPC6, EGLN2, PODXL, MLEC, ESYT3, CSDE1, WNT7B, BECN1, BMP10, CCL21,
NDP, PFN1, CTSS, ADGRB1, TGFB3, IFNB1, ANXA1, PTK2, CBS, PTGDS, PPP1R12A, MMP19, ATF4, MX1, ATF6, ACTR2, FOXP2, TNFSF15, PTN, F5, TRPM7, PNMA1, BCAM, COPS6, S100A8,
BGN, MAPK1, EGFL6, SOCS3, KLK1, SERPINA5, DES, IL10, SPNS2, EFNA2, BMX, CTSA, PDE4A, CTSB, DUSP5, BSG, LRPAP1, FABP4, IL1R2, NPS, HAS1, TIAM1, ANGPT4, ADCY10, FOXP4,
ATP2A3, ZNF699, DUSP4, CYP1A1, SELPLG, ICMT, CD86, LGALS9, SLC25A16, GPIHBP1, ERBB2, JUP, GSTA3, HHIPL1, VAV2, CD248, ATIC, IRS1, GSTA2, CCL20, ABCC1, FUT2, IL3, NECTIN2, HSF1,
ATP6AP2, GSTA1, SLC39A8, F12, HSPB6, IL17A, PPBP, AIFM1, SMAD4, ANGPTL1, TEK, HDAC9, CHST3, BCL2L11, ROCK1, THPO, EZR, GRK3, CCL27, HLA-E, CCR1, XBP1, PLXND1, ERAP1, MGAM,
TRPV1, SLFN5, ETHE1, NPR3, RHOA, ADCY6, ADGRG3, CSK, APOH, MAPK9, S1PR3, CTSG, CCL11, APLN, SENP8, SLC29A1, LAMB2, HOXB2, SLC12A1, GSR, PPARD, ALDH8A1, ERBB4, ABCC4, ITGA2B,
PLVAP, MAP2, LGALS8, FKBP2, CREG1, KCNN4, GPC1, GATA4, APOC3, SEMA3A, RTN4, CDKN2A, ITGB7, NKX2-3, AFTPH, POFUT2, ATP2C1, NR1I2, HS3ST3B1, STK35, CXADR, CCL17, HOXD8, PPP2R3C, SPR,
BGLAP, RDX, SOX18, CRIM1, SMPD2, CAMKK2, CABIN1, CAMK1G, PPFIBP1, IL17RA, EMCN, FGF17, ACE2, CLEC1B, PA2G4, FST, ARL5B, FGF5, TFRC, ABCA6, ABCA10, F11R, B3GALNT1, IMP3, TMEM207,
RPSA, ENKUR, NOX5, BDKRB1, CLDN12, ABCA8, NOX3, PRCP, MRPS7, SECTM1, A4GALT, TOX2, SLC15A3, ARHGEF2, SLC15A4, ABCA5, DYRK3, RTKN, ABCA2, ARF3, DDAH2, PLB1, PAK1, TXNDC17, LAMA4,
PKIA, EEA1, EFNA3, CLDN3, ARHGEF12, PIN4, ARPC2, PDE9A, IKBKB, PI3, GPS2, APOBEC3A, MARVELD2, P4HB, SKIC2, MAP3K10, PDE2A, RCN1, LIPN, MYL11, SLC38A1, NR1I3, RBMS1, SNRNP70, F9,
SLC35F2, CLPB, TNFRSF6B, NINJ1, APOBEC3B, NSL1, UGCG, CPM, KCNJ2, PRKCA, GRB2, SLC22A4, MYL12B, UCP2, RAP2B, RAB1B, SAR1A, METAP1, C1QB, ITGB5, ABCC3, TSC22D1, MIR146A, HBP1, CLEC4M,
PLD2, AQP4, FERMT1, EOLA2, MAPKAPK2, TCIM, H2AX, TOMM40, TNFAIP8, SLC4A4, SLC7A1, ENTPD2, COL4A2, CNR2, CORO1B, GH1, GGTA1P, TPM4, TOX, ENOX1, CTSV, SERPINF1, HOXD1, RIN2, TMSB4X,
PPIL1, PINK1, ABCC5, HOXD10, ABCA3, ITGB6, HABP2, HECA, MIR217, CXCL3, DUSP16, CEACAM3, TERF2IP, ANPEP, ARB2A, MIR210, SERPINE2, C1S, ITGB1, BBX, ANTXR1, PLCG1, RHOBTB1, STXBP3, RASGEF1C,
FGF16, GIT2, NDUFC2, TXNIP, SNN, BIRC3, RBPJL, XG, CPD, MANEA, THSD7A, CEACAM1, HTR1B, DNASE1, NQO1, HDGF, CLN5, ELAVL1, ICAM3, HTR7, GPR55, DAPK3, KRT1, SEPTIN2, HOXD3,
IQGAP1, ACO2, HOXD4, AKT1S1, TSPAN17, ENO1, RNASE2, CLIC4, USP1, GPER1, BET1, SAMD4A, KNDC1, ERAP2, GLRX, IARS1, RRM1, FECH, DIABLO, ITM2A, COX17, OAZ1, FADD, KL, ZKSCAN1,
SDHAF2, MIR10B, ZC3H12A, WEE1, CARD16, SLC37A4, UBXN11, PKN3, S100A4, PPP2R2C, MCL1, CCDC34, TUBA1A, NBPF8, MARCKSL1, SYNE3, CHAC1, IGHV3-30, HSPBP1, TBXAS1, RTN4R, RHOT1, CFL1, ZNF23, NOXA1,
PNPLA2, MARCHF6, CXCL2, IFI16, KLKB1, DLX4, CYP2U1, WNT2, CA4, SHC2, AGTR2, MSMO1, PTGER4, GRK1, SLC7A2, NFKBIE, XIAP, ST3GAL1, FABP5, ADAM17, DCTN2, RHOB, PRSS23, HDAC7, GIT1,
RB1, GPR45, PDZD4, STC1, SEPTIN5, MAP2K4, DSTN, SERPINB1, DGKE, MAPK10, PFDN4, CD151, RAB35, LGALS1, SPTAN1, IRAK1, NUCLEOLIN, CEACAM8, UCP1, CYSLTR2, TSPAN15, RNASE4, TSPAN14, ELL, ATG13,
ZNF83, TRPC5, WTAP, THOP1, INPP5J, CSHL1, ENDOG, MPZL1, TYRO3, FIS1, PGAP3, CCNB1, EGLN3, UCN2, PHF5A, SLC7A5, ANXA7, SNX24, POU2F1, PLCL1, GBP1, PRKD1, ADORA2B, LAMP1, CROCC,
SUCLG2, MIR221, ITGBL1, MARK3, GLO1, LTA, NCF4, CCL26, LPAR2, PLA2G10, TMEM70, MOAP1, MAP1LC3B2, CYSLTR1, SRSF4, ADAMTS12, IFI6, PRDX2, NUDT6, CYP11B2, HJURP, GCHFR, OR10A4, DOHH, SLC27A1,
MAP2K5, ADIPOR1, SST, RCAN1, SERPINA10, SORL1, CCS, SGPL1, EML1, PRRX1, SUSD6, ELMO1, MAP4, MAN1C1, EIF3E, SSTR3, IL13, ACTG2, CDC42EP1, NFKB2, DNAJA4, NCKAP5, SERPINA4, ZC3H12C, DDIT3,
RAB34, MFGE8, C1QC, CR1, CTNNB1, MMACHC, CCN3, DDOST, THBS3, VIL1, FUT7, CALD1, GDF15, HSPA14, ARL6IP5, MFAP2, IDE, DHH, G6PD, KCNJ14, SLC39A14, GAS6, TGIF1, TSC22D3, TRAF1,
OR10T2, COL4A3, TRAF2, RPA1, TSPAN33, ZNF444, TAGLN, MAP3K5, SGSM3, ATM, HTR2A, TXNL1, BEAN1, AFM, CLDN16, CRHR2, PTPRB, CD63, ARHGEF15, CIC, PSMC3, RAD9B, MIR21, PCF11, NKIRAS1,
SERPINA3, STX1B, GOPC, MEIS2, RARB, NASP, HNRNPD, WSB1, FPR2, CCR8, CD93, NBPF10, ATG5, CENPA, CD177, DHCR24, PRPF19, TMED10, ITPR3, PHACTR1, CHORDC1, SLCO2A1, ITGA3, COL4A1, RELB,
RORA, HLX, SLC25A20, KCNN3, ATP5F1D, GSK3B, ARHGEF26, PDE3B, IL33R, DDA1, SIRT6, TGM2, CCR4, CDK6, HNRNPH1, GREM1, CNOT7, IL18, ATP2C2, ATG9A, CNDP2, DDX46, HNRNPAB, PKN1, OGG1,
ERVW-1, DYNC1I2, PLA2G2A, MAN1A2, APOA2, CDCA8, EMP2, ABCC6, OGT, PPM1B, KLF4, FBLN2, BTN2A1, NHERF2, IGFBP4, ULBP3, KCNG2, WNT3, AGO2, MMP10, MTM1, MAP3K11, TRIB3, FARSB, PML,
FBLN7, ZYX, MAP1LC3B, HDAC5, ARHGEF1, FUT6, TPM1, EFEMP1, ZNF71, SEPTIN11, PDE4D, CDKN1B, CDC23, TFAM, GCLM, MSR1, CHST4, KCTD13, THRAP3, ANXA8, NFAT5, HOXC9, RET, GYPC, CHRM3,
TLX1, FARS2, EIF4EBP1, RAB30, RNF19B, NR0B2, HSPA12B, H4C3, H4C2, H4C1, H4C6, H4C5, H4C4, H4C12, H4C11, H4C9, H4C8, H4C15, H4C14, TRADD, EPHB2, PTS, H4C13, H4C16, AJUBA,
PPP6C, H1-1, CARD14, ABCD2, TMBIM4, ZFP36, FUT1, PCNP, POR, LTBR, DLD, NACA, SRGN, TRAF3IP2, HUNK, RSU1, SUCNR1, RPS6KA5, EFNA4, EGLN1, FRS2, ADAMTS8, ATP5MC3, CRTAM, RAB40AL,
NPTXR, ADK, MAPK13, RHOBTB2, BRAP, DDX5, BHLHE22, PIGT, MIR148B, PRMT3, HLA-G, SMAD9, RENBP, PLA2G5, SMO, MT1B, SIK1, LIG3, INTU, MAP6, ENHO, USF2, GNGT2, STX3, PLD1,
PLTP, TNS1, OXTR, IHH, HBS1L, TUBB2B, RXFP4, SLC4A7, RPL4, MAP2K6, FAU, PCSK1, IFNGR1, BRMS1, MYOCD, UBR1, VDAC2, MBP, BRMS1L, RPIA, DKK2, ENTPD5, RYK, XCL1, MT1H,
FDPS, LPCAT3, DICER1, NAB2, LOXL4, SLC5A1, CYP1B1, PLP2, FGF13, CTLA4, RAPGEF5, CNOT1, CDK20, LAMA5, DNAJA1, STX4, KLRC3, NR2F2, CMKLR1, LGALS2, GLI1, PTF1A, ARHGEF5, GGA1, SLC7A11,
PON2, ITGA1, TNFRSF12A, NRCAM, PFKP, HES7, SMARCE1, SCNN1A, CCL24, GSX1, SPRED1, ARG2, C1GALT1C1, RND1, HYAL1, RPL7A, NMBR, ECHS1, POPDC1, NOTCH3, C1R, TRPS1, DUSP6, GRK5, SLC4A11,
BLVRA, BTNL9, LPAR4, SEMA7A, SIRT4, NR1H4, AP1AR, LOXL1, GHRHR, IGLV3-10, P2RY6, RHOD, TACC3, GET1, CDKN3, PIGS, NT5C2, FANCL, RND3, S100A12, C1QTNF6, SRPX, SUB1, HES4, BACE2,
NSF, STRN, ADO, ASPM, SIAH2, ERF, ACVR2A, FKBP7, FKBP9, FHL1, KCNJ8, P2RY10, RARS1, USP18, RETNLB, AHCY, MARCO, FKBP6, HSPA5, BTRC, CBL, RAB1A, SPOCK1, GBP5, ARRB2,
NARS1, SHB, LY9, NONO, ACTN1, FKBP3, USE1, PPP1R14A, APP, WT1, ABL2, MASP2, RBPJ, CD80, SIRT3, RHOQ, OSBP, IKBKG, SH2B3, HNRNPU, LAMA1, CLPS, RAET1E, HEYL, NRN1,
VCP, PSG5, C1QTNF12, CAPN2, RBP3, CTF1, LYST, LDHA, IFIT1, AGAP3, DCD, CYP1A2, IL18BP, PPP1R15A, FUT9, ESRRA, TPGS2, PDE4B, GNAQ, IFNAR2, HDAC6, STMN1, MT1G, RFK, SEMA6C,
CTSD, BPI, PIM1, SYK, LIPA, HES3, PTCH1, LPCAT2, FOXO3, AVIL, MT1E, SRRM1, COX8A, FOXC2, PLGLB1, EEF2, LCAT, RAP1A, NME1-NME2, ULBP1, CSF1, SUPT20H, KLRD1, LTBP3, HMBS,
CTAG2, CSN2, CSAD, CYP20A1, RIPK1, SCG2, PPID, ARSB, TXNDC9, IGLV7-43, LAMB1, STAT5B, LYPLA1, ADGRA2, NEFM, SP3, STIM1, LTBP2, SRSF2, STK25, FUT5, HDAC8, IGLV2-8, FKBP10, RNH1,
CHD4, SLC35A2, LTA4H, HLA-DPB1, TGS1, AADACL3, CYS1, FLNC, TWIST1, MCM8, LXN, RAB8A, SLC43A2, HES6, DHFR, NLN, ENO3, MMP26, SLC25A4, JUNB, SPARCL1, DCN, RPS2, SEMA3C, ARRB1,
SRF, UTS2R, IL31, HDC, TCN2, SAA2, MIR214, EPS15, ALDH1A3, NPPB, STX11, SLC23A1, PLEKHM3, TNFAIP3, SLC1A1, PYCR1, LAMP2, VDAC1, RBM23, CNN1, AKAP11, RRAS2, AXL, NEDD4L, RLN2,
HDAC3, KRT19, BMPR1A, AVPR2, GPR135, ADORA2A, DBN1, PPIA, IRF7, NNAT, PTGDR2, CTSK, TBX18, INHA, SIAH1, POU2F3, ADAM19, MGP, RBL2, CCL22, ARG1, PCDH12, MAP1LC3A, ALDH2, NUCKS1,
LARS1, NOVA2, HOXA1, PCSK6, MAPT, RGS5, GAB1, CXCL13, TIRAP, CLCN3, IFT27, METRN, EHD3, HLA-DOB, NME2, CDX1, COLEC12, TACC2, TMOD3, CDK5

Gene list: vascular endothelial cell
